Ferric reductase transmembrane component-like domain
Saccharomyces cerevisiae, YeastEnrichr library InterPro Domains 2019

Set type: genes whose proteins contain a domain or belong to a family

Genes (9):
AIM14, FRE1, FRE2, FRE3, FRE4, FRE5, FRE6, FRE7, FRE8
